Organism: Homo sapiens
Source: MSigDB 2026.2.Hs, Human Phenotype Ontology

Members (38):
- ADAMTSL1 (ADAMTS like 1)
- AEBP1 (AE binding protein 1)
- ATP6AP2 (ATPase H+ transporting accessory protein 2)
- CCDC8 (coiled-coil domain containing 8 subunit of 3M complex)
- COL1A2 (collagen type I alpha 2 chain)
- COL2A1 (collagen type II alpha 1 chain)
- DLK1 (delta like non-canonical Notch ligand 1)
- DYM (dymeclin)
- ECEL1 (endothelin converting enzyme like 1)
- EIF4A3 (eukaryotic translation initiation factor 4A3)
- EZH2 (enhancer of zeste 2 polycomb repressive complex 2 subunit)
- FBN1 (fibrillin 1)
- FLNA (filamin A)
- FLNB (filamin B)
- GFM2 (GTP dependent ribosome recycling factor mitochondrial GFM2)
- GJB2 (gap junction protein beta 2)
- GJB6 (gap junction protein beta 6)
- HADHA (hydroxyacyl-CoA dehydrogenase trifunctional multienzyme complex subunit alpha)
- HADHB (hydroxyacyl-CoA dehydrogenase trifunctional multienzyme complex subunit beta)
- HDAC6 (histone deacetylase 6)
- HOXD10 (homeobox D10)
- ITPR1 (inositol 1,4,5-trisphosphate receptor type 1)
- LBR (lamin B receptor)
- MEG3 (maternally expressed 3)
- MET (MET proto-oncogene, receptor tyrosine kinase)
- NALCN (sodium leak channel, non-selective)
- OBSL1 (obscurin like cytoskeletal adaptor 1)
- PHGDH (phosphoglycerate dehydrogenase)
- RAB33B (RAB33B, member RAS oncogene family)
- RBMX (RNA binding motif protein X-linked)
- RNU5B-1 (RNA, U5B small nuclear 1)
- RSPRY1 (ring finger and SPRY domain containing 1)
- RTL1 (retrotransposon Gag like 1)
- SATB2 (SATB homeobox 2)
- SYT1 (synaptotagmin 1)
- TNNI2 (troponin I2, fast skeletal type)
- TPM2 (tropomyosin 2)
- ZEB2 (zinc finger E-box binding homeobox 2)

Set: HP_ABNORMALITY_OF_THE_CALCANEUS
Abnormality of the calcaneus. An abnormality of the calcaneus, also known as the heel bone, one of the or heel bone, one of the components of the tarsus of the foot which make up the heel. [https://orcid.org/0000-0002-0736-9199]
Exact source: HP:0008364
